# vesicle-mediated transport to the plasma membrane

Organism: Caenorhabditis elegans
Source: Gene Ontology annotations
Aspect: biological process
Evidence codes: IDA direct assay

The directed movement of substances to the plasma membrane in transport vesicles that fuse with the plasma membrane by exocytosis.

Genes annotated directly (1):
- sft-4 (Surfeit locus protein 4 homolog): involved in, IDA PMID:29643117

Further genes annotated to more specific terms (45):
alx-1, apt-9, C16A11.2, C31E10.5, C31E10.6, D2096.11, ddl-2, ego-2, ehbp-1, exoc-8, F26G1.1, fat-3, hgrs-1, lgl-1, M116.5, maa-1, nsf-1, num-1, phaf-1, R08E3.3, R12B2.2, rab-10, rab-14, rab-35, rab-8,
rabr-1, rfip-1, rme-1, rme-4, sdpn-1, sec-15, sec-3, sec-8, snx-17, snx-27, snx-3, T03F1.12, tom-1, vps-35, vps-50, vps-51, vps-52, vps-54, Y47G6A.18, Y54E10BR.2

Identifier: GO:0098876
Parent terms: is a vesicle-mediated transport; is a localization within membrane
Child terms with annotated genes: Golgi to plasma membrane transport (16); endocytic recycling (29)
